STK39 (serine/threonine kinase 39)
Homo sapiens, KEA3, STRING library

Content: functional partners from STRING

Associated proteins (545):
SIPA1L2, MAPT, SLC26A3, ECPAS, CYRIA, JUN, PDIK1L, PRKACG, SAC3D1, USP6, ENY2, GNA13, SEC23A, NOL3, UBE2K, GIGYF2, PSAT1, SACS, CD46, TALDO1, CNTNAP3B, ITPR3, KMT2E, AKT1, MYD88,
MAPK9, NMD3, PM20D1, SGK3, MASTL, STX1B, IP6K2, SCNN1G, GFI1, ATP1A2, ZNF812P, GLRB, KATNIP, GLRA4, POLB, PDPK1, CLCNKB, PRKAA1, TOMM22, CALU, CCND3, WHR1, ADD1, ZNF300, GBA1,
NPY1R, MAP3K8, MAP2K2, MED13, ASS1, SLC36A1, ACOT7, HSPA13, RIT2, CDK18, CDH13, HLA-DQB1, SRSF9, TAOK2, VPS13C, CHRM3, C9orf152, GNB3, CSNK2A2, SLC4A7, CCDC62, SLC9A1, BSND, SLK, UBE2N,
GLRA2, POLL, PAFAH1B2, DDRGK1, ZNF385D, UST, KLHL31, SEC23B, XPNPEP1, STK11, SEPHS2, MAPK8, TMEM163, SLC25A48, MBP, TRPV5, GNG2, TMEM45A, KIAA0040, FBXO7, GSN, NUAK2, CGRRF1, GCHFR, RNF38,
MAPK3, BDNF, NRBP2, AKT3, GLRA1, NCALD, ZNF746, PPP1CC, MAPK14, CYP17A1, PLA2G6, GRM1, NIM1K, SLC41A1, NEDD4L, ATP6V1B2, PAK1IP1, SEPHS1, FAM47E, CERT1, EIF3I, NETO2, HSD11B2, SCYL1, PSMB1,
STK3, UMOD, ATP6V1A, SCIN, HMCN1, TMEM175, PKIG, AURKA, STK25, PJA2, RELL1, PRKACB, ARCN1, PKMYT1, KCNJ1, CDK17, RET, GUCA2A, FERMT2, TAOK1, ZNF652, PSMA8, HERC3, CACNB2, DAPK3,
KLHL2, INS, SPSB1, ILKAP, PRKAB2, WNK1, ACMSD, STBD1, CASP3, SCNN1B, MAPKAPK3, ZNF385B, RGS18, LRRK2, STK17B, RNF10, CABIN1, SLC12A2, RAC2, MELK, RPS6KC1, ANP32E, RGS1, ITPKB, PASK,
RABGGTA, TSSK6, STYK1, GDF10, KRT80, GCH1, CUL3, FPGT, HSPB7, ITSN1, MBOAT2, TRIM51, CDK6, CAMK1, CA7, FIBP, SLC26A9, CLDN16, ATP2B1, SLC4A4, HSPA1L, AR, CDK15, TAGLN3, GALNT12,
CORO2B, VCL, TBCB, LRSAM1, OXGR1, PSG1, STK24, LOC102724560, TSSK4, ARHGAP27, GPT2, GAK, DUSP23, PSENEN, HIP1R, CLCNKA, HSPH1, RELL2, KCNJ10, MAP4K2, TCL1A, AKT2, MCCC1, GPR158, SSR3,
PAK3, TMEM170A, MPC2, RNF181, PRKAA2, FGF20, TRIB2, AGT, MKI67, ATP13A2, EYA2, SLC24A4, TSSK3, MOB1B, STK40, CLCN1, CSNK2A1, KCNJ16, CLCN5, PVALB, G6PC2, NUBP1, CDK16, AVP, CTR9,
AHCYL1, DNPEP, TSPAN16, SLC26A6, CDK3, TRAF2, SFXN2, SYT4, CSRNP1, SLC4A9, IRAG2, SLC12A5, API5, STK38L, FGF5, CD80, AGTR1, RAB25, MAPK1, WDFY3, VSTM5, STRAP, PRKN, CDK2, SLC26A4,
B3GNT5, SLC7A6, BZW2, GHITM, PHKG2, TRPM6, NPEPL1, PHGDH, CDK4, NSMAF, VPS35, GOPC, BCAT1, PLOD1, FSD2, KIFAP3, UCHL1, SLC9A4, SMAD1, CDKL4, CFTR, PIM2, PAFAH1B3, SLC45A3, PRKAG1,
EHD1, SKI, MAPK10, CABCOCO1, SLC4A8, YAP1, HSP90B1, CNTNAP3, CYTIP, TEN1-CDK3, SLC4A5, MAP2K6, GAPDH, SVIL, TRIM48, SGK1, HACD1, MCC, TRIB1, CAB39, PFKFB4, SORL1, RPS6KB2, PSKH2, HLA-DRA,
MOS, NEDD4, KMO, PSMD6, SLC7A7, B4GALT7, SLC12A6, TRH, ACE, ENDOD1, USP24, RPP21, FAR2, AURKB, SNAPIN, PLCD3, SAMD4A, PRKCQ, ULK3, DENND1A, OXR1, SULF1, MAPK11, NUDT11, REN,
SLC12A1, NDUFB4, SYT12, STK26, PMS1, PPP1CA, COBLL1, SLCO5A1, ANO2, PIM1, USP4, GUCY1A1, PARK7, CEP70, STK4, CAMK1G, TRIB3, DNAJB4, SEC24D, HSPA4L, POPDC2, OTOF, HASPIN, CD86, STIP1,
NR3C2, SPARC, KLHL3, GLRA3, PRKX, TSSK2, SH2B3, MOB2, TSSK1B, TSC22D2, PPM1G, NALF1, PIK3C3, MAP3K15, DAPK2, SAMD12, SLC12A4, CAB39L, CDK7, IRAK4, CLCN6, AQP2, GPT, CASR, METTL5,
GABRR3, PPP1R1A, WNK3, A1BG-AS1, TGM7, CLDN4, DNAJC6, PINK1, HSPA4, PFKFB1, DUSP10, CDC42, SLCO3A1, RPAP3, B4GALT3, MRPS24, CYTL1, IRAK1BP1, ITGB1BP2, CDKL1, PTPRE, GRIK1, CARD11, MRPL33, IMPA1,
SLC27A6, MAP2K3, CRIP1, KCNIP3, HLA-DRB5, CAMK1D, RPS6KB1, MAOB, MOB1A, PYGM, MYLK4, WNK2, FRY, SCNN1A, PPCDC, MAP2K1, BTBD3, STK32B, SGK2, G6PC1, MPHOSPH8, CCND2, SLC9A8, DENND1B, TARS2,
LMTK1, EHHADH, SLC22A13, SLC6A8, GPNMB, ARL6IP1, SLC4A10, FOSL2, LINC02694, KCNMA1, SYT11, PHKG1, OSR1, FAT2, GRIN2A, VPS25, SCYL2, PRKACA, NPY4R, SRC, SLC5A7, RELT, STYXL1, COMMD7, PNCK,
FRYL, FRK, SLC12A7, CAVIN4, MTHFR, PCDH7, UBTD2, FARP1, SGPP2, SNCA, PYGB, OTUD6B, RAI1, TJP1, FKBP9, EPB41L1, PTPRR, STK38, GNA12, SLC12A8, CSNK2A3, VGLL4, WARS1, LAMA2, PRR15L,
NEK2, GSK3B, C1orf116, AGXT, CDC42EP3, RGS13, SLMAP, PFKP, TMEM230, SLC9A3, CLNS1A, DGKQ, CD28, PHF12, RAB29, SCNN1D, BST1, MAP2K5, PARD3B, LRRIQ3, WNK4, USP32, RHOA, GNPTG, TUBA3E,
ITGA8, HUNK, CLCN2, ANO1, KIF1B, PLEKHA7, NEK7, MAPK12, SLC25A18, PPEF2, NEK6, PIM3, SLC6A3, ACOX1, BCL7A, EDIL3, TNF, NUCKS1, SLC12A3, MAPK13
